GO term: clustering of voltage-gated potassium channels
Species: Bos taurus
Database: Gene Ontology annotations
Description: The process in which voltage-gated potassium channels become localized together in high densities. In animals, voltage-gated potassium (Kv) channels are clustered beneath the myelin sheath in regions immediately adjacent to paranodes, called juxtaparanodes, and along the inner mesaxon within the internode.
Identifier: GO:0045163
Synonyms: clustering of voltage gated potassium channels; clustering of voltage-dependent potassium channels; Kv channel clustering; voltage-gated potassium channel clustering
Parent terms: is a neuronal ion channel clustering
Aspect: biological process
Evidence codes: IEA electronic annotation

Genes annotated directly (2):
- DLG2 (discs large MAGUK scaffold protein 2): involved in, IEA
- CNTN2 (contactin 2): involved in, IEA
